cervix uteri carcinoma in situ
Saccharomyces cerevisiae S288C, Alliance of Genome Resources disease annotations

An uterus carcinoma in situ that is located in the uterine cervix.

Identifier: DOID:8991
Synonyms: carcinoma in situ of cervix; carcinoma in situ of uterine cervix; carcinoma of cervix stage 0; cervical intraepithelial neoplasia; Cervical Intraepithelial Neoplasia, Grade III; cervical intraepithelial neoplasia grade III with severe dysplasia
Parent terms: is a Uterine Cervical Neoplasms; is a uterus carcinoma in situ
Evidence codes: IEA electronic annotation

Associated genes (10):
- PHB1 (prohibitin subunit PHB1): marker via orthology, IEA based on PHB1 (Hsa)
- HDA1 (histone deacetylase HDA1): marker via orthology, IEA based on HDAC6 (Hsa)
- TEP1 (putative phosphatidylinositol-3,4,5-trisphosphate 3-phosphatase): marker via orthology, IEA based on PTEN (Hsa)
- EST2 (telomerase reverse transcriptase): marker via orthology, IEA based on TERT (Hsa)
- NPL3 (mRNA-binding protein NPL3): marker via orthology, IEA based on SRSF1 (Hsa)
- MLH1 (mismatch repair ATPase MLH1): marker via orthology, IEA based on MLH1 (Hsa)
- MSH2 (mismatch repair ATPase MSH2): marker via orthology, IEA based on MSH2 (Hsa)
- TOP2 (DNA topoisomerase 2): marker via orthology, IEA based on TOP2A (Hsa)
- RPD3 (histone deacetylase RPD3): marker via orthology, IEA based on HDAC1 (Hsa), HDAC2 (Hsa)
- CAK1 (cyclin-dependent protein kinase-activating kinase CAK1): marker via orthology, IEA based on CDK4 (Hsa)
